Organism: Caenorhabditis elegans
Source: WormBase anatomy annotations

Genes expressed here (2):
- mab-5 (Homeobox protein mab-5): WBPaper00001798
- pag-3 (Zinc finger protein GFI1 homolog pag-3): WBPaper00002800; WBPaper00005229

Structure: P7.aaa
post-embryonic cell of pedigree P7.aaa
Identifier: WBbt:0007262
Parent terms: is a post-embryonic cell
